# immunodeficiency 108

Organism: Xenopus laevis
Source: Alliance of Genome Resources disease annotations
Evidence codes: IEA electronic annotation

A primary immunodeficiency disease that is characterized mainly by autoinflammation, often manifest as onset of recurrent episodes of abdominal pain associated with fever and elevated inflammatory markers around adolescence and that has material basis in homozygous mutation in the CEBPE gene on chromosome 14q11.

Associated genes (2):
- cebpe.L (CCAAT enhancer binding protein epsilon L homeolog): implicated via orthology, IEA based on CEBPE (Hsa)
- cebpe.S (CCAAT enhancer binding protein epsilon S homeolog): implicated via orthology, IEA based on CEBPE (Hsa)

Identifier: DOID:0061077
Synonyms: IMD108; immunodeficiency-108 with autoinflammation; Pelger-Huet-like anomaly and episodic fever with abdominal pain
Parent terms: is a autosomal recessive disease; is a primary immunodeficiency disease; is a Fever; is a Abdominal Pain; is a leukocyte disease
